# Natural killer T (NKT) cells, Cochlea

Organism: Mus musculus
Source: singleCellBase
Tissue: Cochlea

Markers, PMID 30063705 (1):
Nkg7

Papers: High-resolution transcriptional dissection of in vivo Atoh1-mediated hair cell conversion in mature cochleae identifies Isl1 as a coreprogramming factor
